# organism heat response variant WBPhenotype:0001273

Organism: Caenorhabditis elegans
Source: WormEnrichr library Phenotypes WormBase 2018
Set type: genes associated with a phenotype

Genes (40):
- jun-1 (BZIP domain-containing protein;Transcription factor jun-1)
- isp-1 (Cytochrome b-c1 complex subunit Rieske, mitochondrial)
- atfs-1 (Stress activated transcription factor atfs-1)
- tax-4 (Cyclic nucleotide-gated channel)
- daf-2 (Insulin-like receptor subunit beta;Protein kinase domain-containing protein;receptor protein-tyrosine kinase)
- C16D2.1 (Skp1-related protein)
- mir-34 (ncRNA)
- rle-1 (Regulation of longevity by E3 ubiquitin-protein ligase)
- B0261.5 (uncharacterized protein)
- gcy-8 (Receptor-type guanylate cyclase gcy-8)
- osm-9 (Ion transport domain-containing protein)
- rpl-36 (Large ribosomal subunit protein eL36)
- npr-1 (Neuropeptide receptor npr-1)
- rps-15A (Ribosomal Protein, Small subunit)
- hsf-1 (Heat shock transcription factor hsf-1)
- rpl-9 (Large ribosomal subunit protein uL6)
- B0261.6 (DUF4015 domain-containing protein;DUF4968 domain-containing protein)
- R13H8.4 (ncRNA)
- ttx-1 (Homeobox protein ttx-1)
- gro-1 (C2H2-type domain-containing protein)
- rps-6 (Small ribosomal subunit protein eS6)
- rps-15 (Small ribosomal subunit protein uS19)
- let-363 (Target of rapamycin homolog)
- oxy-4 (putative cytosolic Fe-S cluster assembly factor oxy-4)
- ife-2 (Eukaryotic translation initiation factor 4E-2)
- R13H8.3 (ncRNA)
- hsb-1 (Heat shock factor-binding protein 1)
- ttx-3 (LIM/homeobox protein ttx-3)
- prdh-1 (Proline dehydrogenase 1, mitochondrial)
- ifg-1 (MIF4G domain-containing protein)
- eak-7 (MTOR-associated protein MEAK7)
- eat-2 (Neuronal acetylcholine receptor subunit eat-2)
- gcy-23 (Receptor-type guanylate cyclase gcy-23)
- daf-16 (Forkhead box protein O)
- R13H8.5 (ncRNA)
- rsks-1 (Ribosomal protein S6 kinase beta)
- jmjd-3.1 (JmjC domain-containing protein;Lysine-specific demethylase jmjd-3.1)
- flp-21 (GLGPRPLRF-amide)
- natc-1 (Protein MAK10 homolog)
- nuo-6 (NADH dehydrogenase)
